# Bone Neoplasms

Organism: Homo sapiens
Source: Harmonizome dataset HuGE Navigator Gene-Phenotype Associations
Set type: phenotype
Association: gene-phenotype associations by automated GWAS curation
Measurement: genetic association by text-mining

Genes (117):
- FGFR4 (fibroblast growth factor receptor 4)
- COL2A1 (collagen type II alpha 1 chain)
- NUDT11 (nudix hydrolase 11)
- ERCC6 (ERCC excision repair 6, chromatin remodeling factor)
- MDM2 (MDM2 proto-oncogene)
- TYR (tyrosinase)
- CASR (calcium sensing receptor)
- NQO2 (N-ribosyldihydronicotinamide:quinone dehydrogenase 2)
- NR4A2 (nuclear receptor subfamily 4 group A member 2)
- GNB3 (G protein subunit beta 3)
- ERCC5 (ERCC excision repair 5, endonuclease)
- RFC1 (replication factor C subunit 1)
- DPYD (dihydropyrimidine dehydrogenase)
- SLC22A3 (solute carrier family 22 member 3)
- XPC (XPC complex subunit, DNA damage recognition and repair factor)
- CD86 (CD86 molecule)
- MT-TS1 (mitochondrially encoded tRNA serine 1 (UCN))
- CRP (C-reactive protein)
- SLC25A37 (solute carrier family 25 member 37)
- AR (androgen receptor)
- IDH1 (isocitrate dehydrogenase (NADP(+)) 1)
- CXCR4 (C-X-C motif chemokine receptor 4)
- ALK (ALK receptor tyrosine kinase)
- SDHC (succinate dehydrogenase complex subunit C)
- CCNH (cyclin H)
- KRAS (KRas proto-oncogene, GTPase)
- FAS (Fas cell surface death receptor)
- IL27 (interleukin 27)
- PDLIM5 (PDZ and LIM domain 5)
- TGFBR1 (transforming growth factor beta receptor 1)
- GNAS (GNAS complex locus)
- IGF2R (insulin like growth factor 2 receptor)
- MTR (5-methyltetrahydrofolate-homocysteine methyltransferase)
- CASP5 (caspase 5)
- ABCC3 (ATP binding cassette subfamily C member 3)
- EGFR (epidermal growth factor receptor)
- CTLA4 (cytotoxic T-lymphocyte associated protein 4)
- EDN1 (endothelin 1)
- PCGF2 (polycomb group ring finger 2)
- CASP8 (caspase 8)
- MIR196A2 (microRNA 196a-2)
- CYP19A1 (cytochrome P450 family 19 subfamily A member 1)
- MSMB (microseminoprotein beta)
- ERCC4 (ERCC excision repair 4, endonuclease catalytic subunit)
- C1QA (complement C1q A chain)
- FGF2 (fibroblast growth factor 2)
- TNFSF11 (TNF superfamily member 11)
- FGFR3 (fibroblast growth factor receptor 3)
- JAZF1 (JAZF zinc finger 1)
- MIR499A (microRNA 499a)
- MTHFD1 (methylenetetrahydrofolate dehydrogenase, cyclohydrolase and formyltetrahydrofolate synthetase 1)
- ERCC1 (ERCC excision repair 1, endonuclease non-catalytic subunit)
- SHMT1 (serine hydroxymethyltransferase 1)
- WRN (WRN RecQ like helicase)
- ABCC2 (ATP binding cassette subfamily C member 2)
- LMTK2 (lemur tail kinase 2)
- ABCB1 (ATP binding cassette subfamily B member 1)
- ITGA3 (integrin subunit alpha 3)
- BIK (BCL2 interacting killer)
- BRCA2 (BRCA2 DNA repair associated)
- XRCC3 (X-ray repair cross complementing 3)
- TCF20 (transcription factor 20)
- TP53 (tumor protein p53)
- ERBB2 (erb-b2 receptor tyrosine kinase 2)
- TYMS (thymidylate synthetase)
- CASP3 (caspase 3)
- TGFB1 (transforming growth factor beta 1)
- RECQL5 (RecQ like helicase 5)
- AKT1 (AKT serine/threonine kinase 1)
- CASP9 (caspase 9)
- LOX (lysyl oxidase)
- GRM4 (glutamate metabotropic receptor 4)
- ITGA6 (integrin subunit alpha 6)
- PTEN (phosphatase and tensin homolog)
- SDHB (succinate dehydrogenase complex iron sulfur subunit B)
- TNFRSF11A (TNF receptor superfamily member 11a)
- EHBP1 (EH domain binding protein 1)
- XPA (XPA, DNA damage recognition and repair factor)
- GSTM1 (glutathione S-transferase mu 1)
- GNRH2 (gonadotropin releasing hormone 2)
- PRKDC (protein kinase, DNA-activated, catalytic subunit)
- ESR1 (estrogen receptor 1)
- CXCL12 (C-X-C motif chemokine ligand 12)
- PPP1R14A (protein phosphatase 1 regulatory inhibitor subunit 14A)
- NPSR1-AS1 (NPSR1 antisense RNA 1)
- EWSR1 (EWS RNA binding protein 1)
- EEFSEC (eukaryotic elongation factor, selenocysteine-tRNA specific)
- NOS3 (nitric oxide synthase 3)
- MTHFR (methylenetetrahydrofolate reductase)
- CTBP2 (C-terminal binding protein 2)
- GSTT1 (glutathione S-transferase theta 1)
- SPP1 (secreted phosphoprotein 1)
- MT-TV (mitochondrially encoded tRNA valine)
- BRCA1 (BRCA1 DNA repair associated)
- PIK3CA (phosphatidylinositol-4,5-bisphosphate 3-kinase catalytic subunit alpha)
- VEGFA (vascular endothelial growth factor A)
- MIR146A (microRNA 146a)
- NQO1 (NAD(P)H quinone dehydrogenase 1)
- SDHD (succinate dehydrogenase complex subunit D)
- NUDT6 (nudix hydrolase 6)
- THADA (THADA armadillo repeat containing)
- CYP2D6 (cytochrome P450 family 2 subfamily D member 6 (gene/pseudogene))
- LCT (lactase)
- XRCC1 (X-ray repair cross complementing 1)
- MMS19 (MMS19 cytosolic iron-sulfur assembly component)
- GSTP1 (glutathione S-transferase pi 1)
- APC (APC regulator of Wnt signaling pathway)
- KLK3 (kallikrein related peptidase 3)
- TBXT (T-box transcription factor T)
- COL1A1 (collagen type I alpha 1 chain)
- MC1R (melanocortin 1 receptor)
- ERCC2 (ERCC excision repair 2, TFIIH core complex helicase subunit)
- NR1I2 (nuclear receptor subfamily 1 group I member 2)
- IGF1 (insulin like growth factor 1)
- IDH2 (isocitrate dehydrogenase (NADP(+)) 2)
- NKX3-1 (NK3 homeobox 1)
- VDR (vitamin D receptor)
